Organism: Mus musculus (genes given as human orthologs)
Source: Harmonizome dataset WikiPathways Pathways 2014
Set type: pathway

Genes (59):
CAV3, NKX2-2, PHOX2B, KCNQ1, NKX3-1, HTR2A, GNB3, VIPR2, HTR1A, POU3F2, HES5, EN1, FEV, IL6R, IL6, DDC, REST, ASCL1, CTCF, GATA3, SP1, HES1, HSPD1, TNF, CDCA7L,
PHOX2A, FOXM1, CHRNB4, CC2D1A, SLC6A4, NFYA, EP300, TPH2, PPARGC1B, CHRNB2, NFKB1, RET, MAOA, ADCYAP1, GATA2, AR, TLX3, LMX1B, VIPR1, DEAF1, NR3C1, CREB1, RORA, CHRNA4, YBX1,
KCNH2, SCN5A, AVP, ADCYAP1R1, ECE1, PPARGC1A, IL10, TPH1, RYR2

Set: SIDS Susceptibility Pathways(Mus musculus)
Link: http://www.wikipathways.org/instance/WP1266_r69139
